Disease: nemaline myopathy 3
Species: Danio rerio
Database: Alliance of Genome Resources disease annotations
Description: A nemaline myopathy that has material basis in homozygous, compound heterozygous, or heterozygous mutation in the ACTA1 gene on chromosome 1q42.
Identifier: DOID:0110927
Synonyms: autosomal dominant typical congenital myopathy 2A; congenital myopathy 2A; NEM3; NEM3 MYOPATHY, ACTIN, CONGENITAL, WITH EXCESS OF THIN MYOFILAMENTS,; nemaline myopathy 3, autosomal dominant or recessive; nemaline myopathy caused by mutation in the alpha-actin gene
Parent terms: is a autosomal recessive disease; is a nemaline myopathy
Evidence codes: IEA electronic annotation

Associated genes (2):
- acta1a (actin alpha 1, skeletal muscle a): implicated via orthology, IEA based on ACTA1 (Hsa), Acta1 (Mmu)
- acta1b (actin alpha 1, skeletal muscle b): implicated via orthology, IEA based on ACTA1 (Hsa), Acta1 (Mmu)
